GO term: dipeptide transmembrane transport from lysosomal lumen to cytosol
Species: Macaca mulatta
Database: Gene Ontology annotations
Description: The directed movement of dipeptide from the lysosomal lumen across the lysosomal membrane and into the cytosol.
Identifier: GO:0141204
Synonyms: dipeptide export from lysosomal lumen; dipeptide export from lysosome; transmembrane dipeptide transport from lysosomal lumen to cytosol
Parent terms: is a peptide transport; is a transmembrane transport from lysosomal lumen to cytosol
Aspect: biological process
Evidence codes: IEA electronic annotation

Genes annotated directly (1):
- MFSD1 (major facilitator superfamily domain containing 1): involved in, IEA
